Organism: Mus musculus
Source: miEAA, NPInter mature

microRNAs (7):
mmu-miR-760-3p, mmu-miR-190b-5p, mmu-miR-466g, mmu-miR-470-3p, mmu-miR-146a-5p, mmu-miR-190a-5p, mmu-miR-146b-3p

microRNA set: Notch1
